Single cell expression cluster 18: Adrenal cortex cells - Steroidogensis
Homo sapiens, Human Protein Atlas

Genes (86):
- VSTM4 (V-set and transmembrane domain containing 4)
- ASB4 (ankyrin repeat and SOCS box containing 4)
- INTS9 (integrator complex subunit 9)
- CILK1 (ciliogenesis associated kinase 1)
- FADS1 (fatty acid desaturase 1)
- PAN2 (poly(A) specific ribonuclease subunit PAN2)
- PDGFD (platelet derived growth factor D)
- KCTD3 (potassium channel tetramerization domain containing 3)
- SMIM10L2A (small integral membrane protein 10 like 2A)
- MAP3K15 (mitogen-activated protein kinase kinase kinase 15)
- TMCO6 (transmembrane and coiled-coil domains 6)
- ARHGEF28 (Rho guanine nucleotide exchange factor 28)
- NR0B1 (nuclear receptor subfamily 0 group B member 1)
- CYB5B (cytochrome b5 type B)
- NBPF3 (NBPF member 3)
- HSD3B2 (hydroxy-delta-5-steroid dehydrogenase, 3 beta- and steroid delta-isomerase 2)
- TMEM35B (transmembrane protein 35B)
- CTNNAL1 (catenin alpha like 1)
- ELP1 (elongator acetyltransferase complex subunit 1)
- LRRC58 (leucine rich repeat containing 58)
- ABCC3 (ATP binding cassette subfamily C member 3)
- PSD3 (pleckstrin and Sec7 domain containing 3)
- AMHR2 (anti-Mullerian hormone receptor type 2)
- ANKRA2 (ankyrin repeat family A member 2)
- ZC3H7B (zinc finger CCCH-type containing 7B)
- TRUB1 (TruB pseudouridine synthase family member 1)
- ALAS1 (5'-aminolevulinate synthase 1)
- FDXR (ferredoxin reductase)
- AOX1 (aldehyde oxidase 1)
- SGSH (N-sulfoglucosamine sulfohydrolase)
- IREB2 (iron responsive element binding protein 2)
- NR5A1 (nuclear receptor subfamily 5 group A member 1)
- ZNF451 (zinc finger protein 451)
- ACVR2B (activin A receptor type 2B)
- ATR (ATR checkpoint kinase)
- ZNF431 (zinc finger protein 431)
- RUFY3 (RUN and FYVE domain containing 3)
- TAF2 (TATA-box binding protein associated factor 2)
- MAP3K13 (mitogen-activated protein kinase kinase kinase 13)
- PHOX2B (paired like homeobox 2B)
- NLK (nemo like kinase)
- MC2R (melanocortin 2 receptor)
- CYP11B2 (cytochrome P450 family 11 subfamily B member 2)
- CYP17A1 (cytochrome P450 family 17 subfamily A member 1)
- SCARB1 (scavenger receptor class B member 1)
- ETAA1 (ETAA1 activator of ATR kinase)
- WHRN (whirlin)
- ZSWIM5 (zinc finger SWIM-type containing 5)
- BABAM2 (BRISC and BRCA1 A complex member 2)
- TMEM245 (transmembrane protein 245)
- SETD5 (SET domain containing 5)
- AKAP7 (A-kinase anchoring protein 7)
- RDX (radixin)
- ZNF714 (zinc finger protein 714)
- MOCOS (molybdenum cofactor sulfurase)
- U2AF2 (U2 small nuclear RNA auxiliary factor 2)
- C2CD2 (C2 calcium dependent domain containing 2)
- OCRL (OCRL inositol polyphosphate-5-phosphatase)
- CPEB4 (cytoplasmic polyadenylation element binding protein 4)
- KCNJ5 (potassium inwardly rectifying channel subfamily J member 5)
- PHOX2A (paired like homeobox 2A)
- RGN (regucalcin)
- KCNK2 (potassium two pore domain channel subfamily K member 2)
- DBH (dopamine beta-hydroxylase)
- CYP11B1 (cytochrome P450 family 11 subfamily B member 1)
- STAR (steroidogenic acute regulatory protein)
- GSTA4 (glutathione S-transferase alpha 4)
- SWSAP1 (SWIM-type zinc finger 7 associated protein 1)
- KIF16B (kinesin family member 16B)
- MCOLN3 (mucolipin TRP cation channel 3)
- TPP1 (tripeptidyl peptidase 1)
- FDX1 (ferredoxin 1)
- HAPSTR2 (HUWE1 associated protein modifying stress responses 2)
- EPHX1 (epoxide hydrolase 1)
- PBX3 (PBX homeobox 3)
- CCBE1 (collagen and calcium binding EGF domains 1)
- ZNF275 (zinc finger protein 275)
- KIAA1958 (KIAA1958)
- MTA3 (metastasis associated 1 family member 3)
- KCNK3 (potassium two pore domain channel subfamily K member 3)
- SOAT1 (sterol O-acyltransferase 1)
- MINAR1 (membrane integral NOTCH2 associated receptor 1)
- ZNF160 (zinc finger protein 160)
- ENSG00000288053
- GATA6 (GATA binding protein 6)
- NBPF20 (NBPF member 20)
